Organism: Homo sapiens
Source: DisGeNET, all sources
Class: Neoplastic Process

Score below 0.1, mostly text-mined (39):
CDKN2A, EGFR, PIK3CA, TP53, H3P10, KRAS, PIK3CB, PIK3CD, PIK3CG, CD274, BRAF, CASP8, SMUG1, AGRP, AKT1, APC, CEACAM5, CEACAM3, CEACAM7, PLK3, DCC, HRAS, IGF1R, IGF2, IL18,
IDO1, INSRR, MDM2, NRAS, PDCD1, PSG2, PTEN, STAT3, KMT2D, ARID1A, ARTN, FOXP3, MACROH2A2, PPP1R2C

Disease: Anal squamous cell carcinoma
UMLS: C1412036
